Set: lysosomal protein catabolic process (GO:1905146)
Species: Drosophila melanogaster
Database: FlyEnrichr library GO Biological Process GeneRIF
Set type: genes linked to the term through PubMed papers that mention both

Genes (13):
- dsb (debris buster)
- ATP6AP2 (ATPase H+ transporting accessory protein 2)
- Akap200 (A kinase anchor protein 200)
- dlg1 (discs large 1)
- Rab2 (Rab2)
- dsh (dishevelled)
- wg (wingless)
- N (Notch)
- Sap-r (Saposin-related)
- mys (myospheroid)
- 192347
- mts (microtubule star)
- wash (washout)
